ascospore wall
Candidozyma auris, Gene Ontology annotations

The specialized cell wall of the ascospore (spore), which is the product of meiotic division. Examples of this component are found in Fungi.

Identifier: GO:0005619
Parent terms: is a fungal-type cell wall; is a spore wall
Child terms with annotated genes: inner layer of spore wall (1)
Aspect: cellular component
Evidence codes: IEA electronic annotation

Genes annotated directly (1):
- B9J08_000614: located in, IEA

Further genes annotated to more specific terms (1):
B9J08_000510
